regulation of interleukin-4-mediated signaling pathway
Sus scrofa, Gene Ontology annotations

Any process that modulates the frequency, rate or extent of interleukin-4-mediated signaling pathway.

Identifier: GO:1902214
Synonyms: regulation of IL-4-mediated signaling pathway; regulation of interleukin-4-mediated signalling pathway
Parent terms: is a regulation of cytokine-mediated signaling pathway
Regulates: regulates interleukin-4-mediated signaling pathway
Child terms with annotated genes: negative regulation of interleukin-4-mediated signaling pathway (1); positive regulation of interleukin-4-mediated signaling pathway (2)
Aspect: biological process
Evidence codes: IEA electronic annotation

Genes annotated directly (1):
- CD83 (CD83 molecule): involved in, IEA

Further genes annotated to more specific terms (3):
CD40 PARP14 PTPRC
